pleural tuberculosis
Drosophila melanogaster, Alliance of Genome Resources disease annotations

An extrapulmonary tuberculosis that results in lymphocyte-predominant exudative pleural effusion, located in pleura. This results from an allergic response to tuberculoprotein causing the permeabiltity of the pleural vasculature to alter leading to a sub-pleural caseous focus rupture into the pleural sac.

Identifier: DOID:106
Synonyms: Pearly disease; pleural tuberculoses; tuberculosis of pleura; tuberculous pleurisy; tuberculous pleurisy in primary progressive tuberculosis; tuberculous pleuritis
Parent terms: is a extrapulmonary tuberculosis; is a allergic disease; is a pleural disease; is a Respiratory Tract Infections
Evidence codes: IEA electronic annotation

Associated genes (9):
- Tehao (tehao): marker via orthology, IEA based on TLR4 (Hsa)
- Adgf-B (Adenosine deaminase-related growth factor B): marker via orthology, IEA based on ADA2 (Hsa)
- Adgf-D (Adenosine deaminase-related growth factor D): marker via orthology, IEA based on ADA2 (Hsa)
- Tl (Toll): marker via orthology, IEA based on TLR4 (Hsa)
- Adgf-A (Adenosine deaminase-related growth factor A): marker via orthology, IEA based on ADA2 (Hsa)
- Adgf-A2 (Adenosine deaminase-related growth factor A2): marker via orthology, IEA based on ADA2 (Hsa)
- Adgf-C (Adenosine deaminase-related growth factor C): marker via orthology, IEA based on ADA2 (Hsa)
- FoxP (Forkhead box P): marker via orthology, IEA based on FOXP3 (Hsa)
- Adgf-E (Adenosine deaminase-related growth factor E): marker via orthology, IEA based on ADA2 (Hsa)
